# straight

Organism: Homo sapiens
Source: Harmonizome dataset GeneRIF Biological Term Annotations
Set type: biological term
Association: gene-biological term associations from literature-supported statements describing functions of genes
Measurement: association by literature curation

Genes (8):
COL3A1 AR COL6A1 TARDBP B2M TCHH MMACHC COL12A1
